# transcription antitermination factor activity, DNA binding

Organism: Saccharomyces cerevisiae S288C
Source: Gene Ontology annotations
Aspect: molecular function
Evidence codes: IDA direct assay; IGI genetic interaction; IMP mutant phenotype

Binds to DNA, typically within region of the promoter and transcribed region, to promote readthrough of a transcription termination site and thus extending the length of the RNA transcript produced. Examples of antitermination factors which bind DNA include the lambda Q protein.

Genes annotated directly (1):
- SPT6 (chromatin-remodeling histone chaperone SPT6): enables, IDA PMID:15531585; IGI with DST1 PMID:15531585; IMP PMID:15531585

Identifier: GO:0001073
Synonyms: DNA binding transcription antitermination factor activity
Parent terms: is a transcription regulator activity
